Organism: Caenorhabditis elegans
Source: Alliance of Genome Resources disease annotations
Evidence codes: IEA electronic annotation

Associated genes (1):
- che-13 (Intraflagellar transport protein che-13): implicated via orthology, IEA based on IFT57 (Hsa)

Disease: orofaciodigital syndrome XVIII
An orofaciodigital syndrome that is characterized by short stature, brachymesophalangy, pre- and postaxial polysyndactyly, and stocky femoral necks, as well as oral anomalies and dysmorphic facial features that has material basis in homozygous mutation in the IFT57 gene on chromosome 3q13.
Identifier: DOID:0060961
Synonyms: IFT57-related condition; OFD18; OFDS XVIII; Oral-facial-digital syndrome type 18; Oral-facial-digital syndrome, type XVIII; Oral-facial-digital syndrome with short stature and brachymesophalangy
Parent terms: is a autosomal recessive disease; is a orofaciodigital syndrome
